epithelium migration
Rattus norvegicus, Gene Ontology annotations

The process in which the population of cells that make up an epithelium undergo directed movement.

Identifier: GO:0090132
Parent terms: is a tissue migration
Child terms with annotated genes: epithelial cell migration (26); mesendoderm migration (1)
Aspect: biological process
Evidence codes: ISO sequence orthology

Genes annotated directly (1):
- Grhl2 (grainyhead-like transcription factor 2): involved in, ISO

Further genes annotated to more specific terms (27):
Pkn1, Tmigd1, Anln, Kit, Rock1, Arsb, Actn4, Fat2, Tesk1, Ppard, Ltb4r2, Fgf8, Kank2, Smad4, Pkn2, Fermt1, Ptpn11, Krt2, Daam2, Kank1, Ocln, Zeb2, Nanos1, Krt16, Pkn3,
Lrg1, Wdpcp
